SUMO ligase activity
Danio rerio, Gene Ontology annotations

Catalysis of the transfer of SUMO to a substrate protein via the reaction X-SUMO + S = X + S-SUMO, where X is either an E2 or E3 enzyme, the X-SUMO linkage is a thioester bond, and the S-SUMO linkage is an isopeptide bond between the C-terminal amino acid of SUMO and the epsilon-amino group of lysine residues in the substrate.

Identifier: GO:0061665
Parent terms: is a SUMO transferase activity; is a ubiquitin-like protein ligase activity
Child terms with annotated genes: SUMO-ubiquitin ligase activity (1)
Aspect: molecular function
Evidence codes: IBA biological aspect of ancestor; IDA direct assay; IMP mutant phenotype; ISS sequence or structural similarity

Genes annotated directly (5):
- pias2 (protein inhibitor of activated STAT, 2): enables, IBA
- zmiz2 (zinc finger, MIZ-type containing 2): enables, IBA
- ranbp2 (RAN binding protein 2): enables, IDA PMID:31164446; IMP PMID:31164446
- pias4a (protein inhibitor of activated STAT, 4a): enables, ISS; IBA
- pias4b (protein inhibitor of activated STAT, 4b): enables, IBA

Further genes annotated to more specific terms (1):
rnf4
